Organism: Mus musculus
Source: Gene Ontology annotations
Aspect: molecular function
Evidence codes: IBA biological aspect of ancestor; IEA electronic annotation; IMP mutant phenotype; ISO sequence orthology

Genes annotated directly (1):
- Uba6: enables, IMP PMID:17889673; IBA; IEA; ISO

GO term: FAT10 activating enzyme activity
Catalysis of the activation of the small ubiquitin-related modifier FAT10, through the formation of an ATP-dependent high-energy thiolester bond.
Identifier: GO:0019780
Parent terms: is a ubiquitin-like modifier activating enzyme activity
